Organism: Homo sapiens
Source: miEAA, miRTarBase mature

microRNAs (9):
hsa-miR-6758-5p, hsa-miR-4784, hsa-miR-4644, hsa-miR-5197-3p, hsa-miR-6856-5p, hsa-miR-3150b-3p, hsa-miR-1253, hsa-miR-185-5p, hsa-miR-4306

microRNA set: GFRAL
